Organism: Homo sapiens
Source: Alliance of Genome Resources disease annotations
Evidence codes: IAGP association of genotype and phenotype; IEA electronic annotation

Associated genes (1):
- PEX7 (peroxisomal biogenesis factor 7): implicated, IAGP | implicated via orthology, IEA based on Pex7 (Mmu)

Disease: rhizomelic chondrodysplasia punctata type 1
A rhizomelic chondrodysplasia punctata that has material basis in autosomal recessive inheritance of homozygous or compound heterozygous mutation in the PEX7 gene on chromosome 6q23.3.
Identifier: DOID:0110851
Synonyms: CDPR; Chondrodystrophia calcificans punctata; PBD9; Peroxisome Biogenesis Disorder 9; RCDP1
Parent terms: is a rhizomelic chondrodysplasia punctata
